Organism: Homo sapiens
Source: Harmonizome dataset CTD Gene-Disease Associations
Set type: disease
Association: gene-disease associations by manual literature curation
Measurement: association by literature curation

Genes (119):
HCAR2, RNF114, S100A7, CRP, TRAF3IP2, MKI67, TNFAIP3, REN, REL, VEGFA, IL23R, IL23A, IL12B, IFIH1, HLA-C, TYK2, NOS2, ERAP1, RIGI, TP53, CAT, TNIP1, CP, NFKBIA, CSF2,
CARM1, PSORS11, PSORS10, LCE3D, LCE3B, CYP2S1, RUNX3, IL4, CSMD1, GJB2, ZNF816, PPARG, CARD14, PTTG1, IFNLR1, IL6, LCE3C, APOE, VNN2, SERPINB8, PSORS3, TAGAP, SOD2, STAT3, IL1B,
PSORS9, IL13, VNN3P, ZC3H12C, PSORS4, PSORS6, PSORS8, TGFA, TNF, FBXL19, PCNA, PSORS5, VNN1, IFNG, FAS, IL2, IGFBP3, CCL2, BAX, RELA, FKBP5, S100A9, ECH1, CASP8, MAPK3,
DUSP10, MAPK1, CASP3, HPGD, MAPK8, BCL2, LSP1, ABCC4, CD68, S100A8, GSTP1, NR3C1, CYP3A4, IL3, CXCL8, UBE2C, IL1A, BTG2, GSK3B, ODC1, TGFB1, TAGLN, TIMP1, MYC, MMP3,
IL10, IGFBP5, RARB, IL17RB, ABCB1, CCL3, MAFF, MMP2, ITGA3, RUNX2, CCL4, HMOX1, CCND1, IL33R, SCD, MUCL1, CSF1, RRM2, IRS1

Gene list: Psoriasis
A common genetically determined, chronic, inflammatory skin disease characterized by rounded erythematous, dry, scaling patches. The lesions have a predilection for nails, scalp, genitalia, extensor surfaces, and the lumbosacral region. Accelerated epidermopoiesis is considered to be the fundamental pathologic feature in psoriasis. (Experimental Factor Ontology, EFO_0000676)
Link: http://ctdbase.org/detail.go?type=disease&acc=MESH:D011565
